Organism: Mus musculus
Source: TFLink, small- and large-scale evidence (part 2 of 4)

Targets, continued:
Ppfia3, Fra10ac1, Nme6, Fads3, Tor3a, Otud1, Pdzrn3, Elf3, Tmem205, Polr2k, Abca17, Med24, Foxc2, Rab37, Ralb, Crcp, Sigmar1, Rbpms, Zfp995, Sugt1, Wdr1, Tmem45a, 9930022D16Rik, Camk2n2, Akirin1,
Deaf1, Styxl1, B3gat3, Tsn, Lhx1, Smarcc2, Mafa, Nol7, Adcy2, Lhx4, Klhl30, Slc52a3, Smarca5, Fcrl5, Rnf5, Rtl8c, Dnaaf4, Kitl, Mrpl22, Nfam1, Bckdk, Fkbpl, Cst3, Plcb4, Med11,
Dus3l, Kcnip3, Homer1, Alg13, Grm4, Mt2, Pik3cd, Pigg, Cdk9, Stk3, Tdrkh, Runx3, Efnb2, Arhgap4, Tbx3, Zc4h2, Invs, Rbm46, Cep70, Ppt1, Rrp36, Gpat4, Themis, Uqcc5, Grpr,
Sema3f, Aifm1, Foxb2, Gpr75, Zswim3, Shisa9, Ube3a, Sdhaf4, Kif26a, Smoc1, 4930404H24Rik, Ebi3, H2ac23, Bcl2l1, Nol4l, Rhpn1, Zmat3, Meikin, Ranbp1, Nck1, Helz2, Thop1, Flnc, Slc43a3, Sh2d6,
Tcea1, Pilrb1, Efnb1, Abhd2, Lnpep, Zswim1, Or12j2, Atxn7l3, Cep170, Jsrp1, Lgr4, Palb2, Atp2c2, Vcl, Elobl, Por, Reep5, Tnrc18, Atp6ap1, Rps23, Ptpdc1, Prxl2c, Rabif, Exoc1, Sbk2,
Cisd2, Prkx, Nudt5, Sart3, Slc12a7, Pnpo, Paqr4, Fam162a, Rhob, Fkbp5, Arrb2, Ero1a, Eef2kmt, Usp9x, Secisbp2, Plod1, Commd4, Chrac1, Ocel1, Ankib1, Mib2, Snapin, Ube2n, Mctp2, Hnrnpab,
Mmp2, B930094E09Rik, Foxo3, Sppl3, Cdkal1, Ccdc126, A930002H24Rik, Cenpi, Aox4, Atf7ip2, Yars2, Gpr158, Med22, Kat6a, Inpp4a, Dhx34, Brd9, Elovl2, H2bc22, Nlgn3, Endog, Sh3bp2, Mrps34, Cpa3, Pex19,
Rin2, Rpl7l1, Zcwpw1, Rpn2, Diras2, Acss1, Vps39, Pccb, Surf4, Shkbp1, Slc36a1, Tmigd3, Ccdc78, Phldb3, Gfi1b, Dele1, Sh3glb1, Zfp787, Parpbp, Il7r, Syt7, Pglyrp1, Abhd17a, Tmem106b, Cracd,
Cpsf3, Cdca7l, Naa20, Trim3, Zfp938, Hic2, Aida, Dnai1, Psme3ip1, Ephx1, Ugt8a, Arrdc3, Cct4, Nxn, Adam8, Rexo2, Maml2, Yes1, Tbx15, P2ry14, Riok1, Atp6v0d1, Meis3, Tram1, Rgs2,
Col6a1, Usp36, Vcp, Abtb3, Tnfsf13, Prep, Hs2st1, Agrn, Bok, Zfp110, Commd1b, Otos, Slc72a1, Maff, Gpr84, Tmx3, Tcf24, Fam13a, Nkrf, Eef1e1, Haghl, Fbrsl1, Mrpl54, Pfkp, Pkd2,
Rnf38, Rassf8, Atp9a, Hykk, Cavin4, Ipo11, Ins2, Sox4, Slc26a11, Pdlim4, Nacc2, Bdh1, Acot13, Paf1, Pglyrp2, Tprn, Atp6v1e1, Dnajb12, Chkb, Scrib, Prkaca, Arf5, Zdhhc12, Stc2, Ifnb1,
Gmps, Trgv6, Eci2, Mro, Dapp1, Senp2, Rmdn3, Mrtfb, Mettl8, Sptbn4, Smap1, Slx9, Bicc1, Kpna6, Fzd7, Srebf2, Bcl2l13, Crybg2, Mrm1, Zfp961, Zc3hc1, Cip2a, Rasl10a, Prkch, Gm44503,
Ccdc57, Pbx3, Sesn1, Arhgap31, Sypl1, Aldh1l2, Copa, Klhl7, Crebzf, Cog4, Fryl, Pafah1b2, Kdm5a, Trav15-1-dv6-1, Renbp, Cox6c, Xcl1, Zfp710, Arhgap27, Rdm1, Uqcrq, Tob1, Stx11, Cdkl2, Ly96,
Zfp599, Ncs1, Vps35l, Col18a1, Satb2, Ogfod3, Tmem39a, Tbc1d5, Igdcc4, Rbm8a, Ganab, Casp4, Acvr1, Grin2c, Nanos2, Fmn2, Gsg1l, Ddx17, Frat1, Tlr13, Srms, Bahd1, Vars2, Vgll1, Asb8,
Il17rd, 4933407L21Rik, Csrnp1, Cmtm3, Lamc3, Lrfn3, Arid4b, Il21r, Golim4, Saxo6, Ccna2, Gna13, Chd3, Foxf2, Btf3l4, Tmem106c, Rtn4r, Umad1, Zfp281, Sall4, Rnf7, Gm11992, Ube2h, Ddx1, Zfp566,
Ep300, Pabir2, Hars2, Dnajc4, Ldlrad3, Rraga, Tial1, Naa35, Lsm8, Ube2c, Tor4a, Ddost, Derl3, Lancl3, Ripk2, Zfp217, H2bc27, Foxf1, Wdr13, Il17re, Tbx18, C1galt1, Rufy3, Pikfyve, Klf10,
Mtmr4, Atxn7l1, Prr11, Txlng, Nmd3, Slamf1, Rbm17, Ube2e2, Kif14, Il13ra2, Trim65, Mid1ip1, Inpp5a, Prss16, Itpkc, Ninj2, Golga3, Icmt, Spef1, Lcor, Pde7b, Tbc1d17, Zfp607b, Nr4a1, Tnfsf8,
Csgalnact2, Nr6a1, Chic1, Dtnb, Wdr5b, Agtr1a, Ddx42, Nmnat3, Sorcs1, Cmtm6, Ccdc82, Arf1, Cpt1c, Mrpl39, Plekha2, Ccnl1, Mtrex, Acp2, Bphl, Dctn4, Srsf5, U2af1, Pcgf6, Radil, Amfr,
Nfkbie, Zfp24, Dusp15, Prpf4b, 1810062G17Rik, Wscd1, Nudt2, Fcgr2b, Rnf220, Alkbh5, Aplf, Oma1, Khsrp, Rnasel, Tbk1, Gemin2, Adnp2, Dpf3, Med31, Snx17, Wdr46, Prr13, Ube2d2a, Plcg1, Rest,
Cspg4, Ttc24, Pomk, Zfp850, Gda, Naa16, Chil5, Ddi2, Dock9, Kif6, Apba3, Itpripl1, Pfkfb4, Odf2, Insr, Cdk17, Krt75, Pgk1, Arhgef10, Ifngr2, Stk35, Slc25a21, Hnrnpll, Marchf10, Arhgap39,
E2f7, Rpl31, C1qa, Pea15a, Mpzl2, Inca1, Cd300ld3, Anxa2r2, Exoc5, Gimap1, Ebag9, Dera, Myo5a, Wfs1, Ciapin1, Scnn1g, Gps1, Pdcl3, Cdc50a, Ramacl, Pskh1, Mgll, G3bp1, Zfp658, Camk1,
Cdc16, Ppp1r21, Gpr18, Rabgap1, Sec61a1, Gabpb1, Sh3tc1, Dmap1, Fbh1, Zfp994, Saxo2, Lrp2, Mlf2, Pygo1, Zfp692, Haus7, Lrp5, Ak8, Or2v2, Top1mt, Nxnl2, Ckap5, Emc6, Pvr, Ift70b,
Rab11b, Adi1, Dscam, Luc7l2, Dusp1, Nicol1, Slc35d2, Golga7, Apcdd1, Traj49, Pmm2, Nxf1, Dis3l, Rbm4, Eps8, Prxl2a, Thrap3, Plk4, Bclaf3, Mettl14, Ccdc38, Mon1b, Bcl2a1d, Myl12b, Scel,
Drc12, Mpzl3, Plekha7, Jagn1, Wee1, Ltbr, Fdps, Birc3, Kcng2, R3hcc1l, Morn1, Zfp758, Ndufa7, Lamtor4, Psmb2, Vcpkmt, A130057D12Rik, Slamf7, Itpr3, Sox12, Smim5, Nceh1, Zcchc10, Acvr2b, Mtpn,
Plagl2, Mthfd1l, Capns1, Htr1a, Tmem69, Morn2, Vmac, Kif5b, Grk5, Il4, Ccl6, Zscan29, Pls1, Stk17b, Kbtbd12, Tpm4, Acot7, Ezh1, Steap3, Tmem128, Nsmce3, Ak3, Carhsp1, Rfx8, Rps6kc1,
Pnpla2, Myo1f, Dock5, Brd3, Dgkh, Tfec, Tbxas1, Tmem179, Rem2, Zbtb11, Dicer1, Rad50, Sema5b, Aig1, Dennd2d, Igsf8, Lrrc18, Ankrd2, Nhsl1, Sbf2, Rbm45, Cd5, Large2, Zfp366, Noazfp,
Rpl17, Ptp4a1, Tmem164, Inpp5b, Atp11a, Kcnk15, Usp45, Aars1, Acat2, Tprg1l, Rnaseh2b, Hsd17b8, Lamc2, Upf2, Zmym4, Lin7c, Tlcd1, Stard6, Nisch, Dll3, Mex3d, Mtnap1, Mt1, Fam219b, Fkbp4,
Prmt7, Zbtb42, Tent5b, Zfas1, Rbm27, Amigo2, Rps19bp1, Styk1, Ube2g1, Chchd2, Usp34, Znhit3, Rab35, Gart, Zfp580, Map3k12, Isca1, Pf4, Poglut3, Uchl1, Abcc2, Ptbp1, Htr7, Ccdc150, Oprl1,
Ttc12, Txnrd3, Gramd1b, Dgkd, Spata33, Hmx1, Tubgcp5, Ddx27, Bola3, Emc7, Alpk2, Sntb1, Lama4, Prdx4, Kars1, Cfap70, Jph1, Paics, Elf4, Grik2, Tcstv6a, Gm8206, Plpp1, Bod1l, Uxt,
Dnm3, Tnfrsf9, Cdkl4, Gpr88, Ubqln1, Nr3c2, Dcxr, Mkx, Nrdc, Atp11b, Foxp1, Eepd1, Isca2, Ckap4, Ing3, Tsen34, Pcdhb7, Fahd2a, Arc, Ilkap, Napepld, Spa17, Psrc1, Atoh7, Syf2,
Atg16l1, Plekha8, Kantr, Glis2, Zkscan17, Rnf19a, 6430550D23Rik, Nsf, Slc25a30, Des, Ncbp2as2, Crtc1, Tnfsf18, Tspan31, Brdt, Tnfsf12, Ogt, Col3a1, Scaf11, Hnrnpdl, Cep97, Parp12, Pls3, Mettl22, Tada1,
Camta2, Atxn1, Zic4, Zfp668, Slc34a3, Mtx2, Ywhaq, Cep78, Katna1, Zcchc9, Dcp1a, Kmt2b, Rimkla, Vps37d, Usp44, Gm21992, Ptprk, Spry2, Zfpm1, Ddit4, Wrap53, Gypc, Dpy30, Ppme1, Baiap2l2,
Psd, Fam217b, Naa38, Filip1l, Tnfrsf18, Gimap7, Stk32c, Hccs, Zfp286, Plxna2, Errfi1, Cep72, Parp6, Hcfc1r1, Myo1g, Agfg2, Lsm6, Tgfbrap1, Or5v1, Lats2, Galnt7, Gm29609, Zfp420, Derpc, Polr2e,
Hnrnpd, Pttg1, Gstcd, Fbxo31, Timmdc1, Trbv23, Pjvk, Naa40, Plscr2, Jmjd8, Dtymk, Slc6a17, Rpl7a, Mthfs, Kdm2b, Dgcr8, Hsf2bp, Map6, Kmt2e, Kcnd1, Anxa7, Blcap, Ccl12, Csnk1g2, Pcnt,
Nudcd2, Mlkl, Icam5, Rnf227, Rnf19b, Cfap57, Ergic1, Slc9b1, Glipr2, Fam180a, Clcn6, Trbv5, Grn, Hacd2, H2az1, Psmb7, Hspa1b, Lrfn5, Zp3r, Izumo4, Nf1, Rasl2-9, Bcl9l, Ric8b, Ogdhl,
Sowahc, G430095P16Rik, Clec10a, Ston2, Frrs1l, Polr1h, Fhl3, Ctbp1, Or13c7d, Alk, Rhd, Pgbd1, Cmtr2, Snta1, Txlnb, Abl1, Tox4, Adamts7, Psmg2, Cdk4, Prps1l3, Prss27, Gm20696, Ribc1, Zfp3,
Slc8b1, Eef2, Bcl2l15, Ccdc171, St6galnac2, Hapln2, Cdca8, Septin9, Clec4b1, Tmem14c, Myrf, Spata13, Scamp3, Ptges2, Cacnb4, Adprm, Nmb, Brk1, Ecd, Ltv1, Mmd, Lsp1, Gnl3, Plac8, Fth1,
Arid1b, Slc37a3, Nckap5, Trav14n-3, Stk11, Dnmt3l, Ppp1r14b, Atp5mc3, Rpl14, Ahcyl1, Poli, Bak1, Tjp3, Scmh1, Ptges3, R3hdm2, Tsc22d4, Ccn5, Vezt, Ncoa1, Depdc5, Slc25a1, Cant1, Atg16l2, Fyn,
Ttll5, Drc3, Slc5a9, Ccdc121, Echdc2, Gnai1, Cwc22, Tsga10, Pxn, Ube2q1, Hpgd, Snx30, Pde5a, Trav3-4, Slx4ip, Septin10, Gm20715, Tgtp1, Kcnma1, Oprd1, Fos, Crls1, Mboat1, Iffo1, Blzf1,
Arl14ep, Gars1, Gorab, Dock11, Arl1, Psmd8, Aire, Tars2, Ggct, Pgm2l1, Unc50, Adamts19, Emc2, Prox2, Marveld2, Ghitm, Ptpro, Ulk4, Tlcd3a, Cspg4b, Cpsf4l, Tmem121b, Chmp2b, Cibar1, Adcy6,
Xpnpep3, Slc26a9, Slc13a4, Nr2c2ap, Prkca, Iqsec2, Fbxo9, Cdc23, Zfp213, Kcnab3, Dynlt4, Smarcal1, Mtrf1l, Art2b, Lhpp, Nxt2, Ccnq, Foxo4, Slc35g3, Taf4b, Gm4861, Nipsnap1, Gata2, Tor1aip2, Hnrnpm,
Gm8113, Cnp, Gstk1, Coxfa4, Fam234b, Ror2, Pard3b, Sft2d1, Alpl, H2bw2, Tgfbr3, Rps27a, Cnih4, Btbd3, Sidt2, Tmigd1, Hexa, Fadd, Pitpnm3, Kif22, Trmt11, Cd2, Tfap4, Pold2, Spag6,
Nln, Disp1, Thumpd1, Tex10, Trappc2b, Wbp11, Per1, Tmem165, Trim27, Zpbp2, Als2cl, Emc8, Dusp19, Mrps26, Rtf2, Lgr6, Ggact, Adgrg2, Gm14137, Eif1b, Ercc2, Dok7, Prpf18, Hltf, Dok4,
Mbd3, Top3a, Gm19684, Zfp536, Mtfr1, Ranbp2, Dagla, Pogz, Lactb2, Nol11, S100a4, Vipr1, Arfrp1, Kcnb1, Rgl2, Col13a1, Ep400, Nbea, Akr1a1, Fgf7, Klk1b11, Alkbh6, Mtif2, Adamts9, Hsd3b7,
Spn, Kdm6a, Cpq, Rpl29, Ms4a14, Sirt1, Klhdc3, Calr4, Irag1, Heatr3, Pstpip1, Tanc2, Dnaja1, Serinc1, Pgap3, Upk3bl, Gemin4, Ptpn12, Sema4a, Trmt112, Tpbgl, Matn4, Ints1, Arid3b, Atf1,
Drap1, Nedd9, Taf1, Aldh18a1, Plekhb1, Synj2, Ywhag, Rpgr, Mapkapk3, Slc39a6, Gm20441, Nab2, Afg1l, 4933430I17Rik, Nop9, Irf2bp2, Acat3, Gpr160, Pwwp3a, Hspb2, Tusc2, Usp35, Trbv13-3, Gpr20, Ferry3,
Ndufs5, Fzd3, Coro2a, Mcoln2, Ckap2, Dcun1d4, Kif7, Aplp2, Sdk2, Pyroxd2, Plgrkt, Sf3b1, Slc39a11, Hdgf, Rhoh, Map1b, Sfpq, Serpinh1, Mtss1, Enah, A630095N17Rik, Enpp2, Slc11a2, Pxk, Rab44,
Zfp937, Pim2, Wnk1, Trmt5, Exosc3, Coro1c, Pcdhga1, Ammecr1, Cdca4, Chchd6, Picalm, Nfkbid, Inpp5j, Zfp182, Dnaaf10, Sec14l5, Esm1, H2ac22, Ascc2, Stambpl1, Son, Plxnd1, Arcn1, Slc66a3, Dido1,
Timm23, Clec5a, Ivns1abp, Zfp319, Gm2237, Anapc7, Sec23ip, Bora, Cenpn, Csnk2b, Btrc, Fbl, Get4, Tubg2, C1qtnf6, Dpep2, Parl, Grb10, Asb7, Bst1, Rnf144b, Adamts1, Msh4, Sir2l1, Or11i1,
Gpr173, Trmt10c, Cdh4, Them6, Lmtk3, Sfn, Sdhaf2, Mcee, Acot8, Plxnc1, Cd52, Pin4, Brd7, Otx1, Prkar2b, Ndel1, Socs7, Vrk3, Elf2, Slc25a14, Nkiras2, Cdcp2, Zfp592, Fancl, Nefm,
Rbpms2, Kxd1, Hook3, Fip1l1, Sox6, Uty, Ndufv3, Rpl41, Ank1, Pde8a, Mapk1ip1l, Stt3b, Saraf, Bloc1s2, Ccser1, Ccdc138, Atosb, Esr2, Esam, Lrguk, Marchf3, Pus1, Ca11, Tollip, Bsn,
Nek7, Dynlt5, Rnf181, Arl6ip4, Sobp, Stxbp3, Psmc6, Skap2, Zmym3, Micall1, Adamts20, Zbtb18, Ptprg, Llgl2, Tmem115, Polr3g, Slc16a10, Edem2, Dedd, Dnai4, Dhcr24, Polr2f, Hcn3, Atp6v0b, Lacc1,
Ncam2, Gm10717, Miga2, Atp5f1d, Btg1, Colgalt1, Atraid, Lmo7, Tbc1d9, B4galt4, Tm9sf1, Prkag3, Erbb3, Zfp518a, Entpd2, Ezr, Chm, Fhip2b, Gask1a, Itpkb, Kctd17, Slc26a2, Akt1, Tbp, Nudt6,
Rbm42, Enho, Lrrfip2, Plaa, Ybx3, Apbb1ip, Nnat, Sbds, Clasrp, Zfp54, Cptp, Pink1, Tmem243, Arl2, Tmed2, Bub1, Mier1, Unc5d, Nudcd1, Specc1, Bdnf, Fcho1, Slc25a4, Misp3, Nsrp1,
Sgip1, Cdk5r2, Slc4a2, Mcc, Cavin3, Prdx5, Kank4, Pxmp2, Emx2, Ube2t, Lrfn4, Lbh, Thy1, Irf8, Nexn, Pdpr, Scfd1, Slc25a24, Adam19, Fem1a, Zcchc7, Marchf1, Plcxd1, Srbd1, Leng8,
Gopc, Cd200r1, Pde12, Pitpnc1, Osm, Stum, Pmvk, Gm10778, Plk3, Zfp867, Mapre2, Hspa1l, Ttc41, Pla2r1, Zfp593, Pcsk7, Tasl2, Psma1, Rad51d, Asb16, Aox1, Prmt3, Iars1, Tmem106a, Gal3st1,
Ywhae, Cfap54, Lmbr1, B3gnt7, Sphk1, Ifitm3, Smarcd1, Lrrc14, Mrpl28, Dst, Cenpm, Slc38a12, Traj42, Rcn2, Clpp, Rdh12, Nbdy, Cep44, Snrpa1, Sox15, Nkx6-1, Add3, Lrrc61, H2-T27, Odc1,
Tmem9, Gpr176, Sphk2, Smagp, Cyld, Gna12, Prdx2, Scd2, Gm10549, Idua, Hmgn3, Gm29394, Higd2a, Cat, Usp39, Dtx3, Zdhhc13, Slc35b4, Tnni3, Lta4h, Krt13, Cabin1, Lclat1, Nbn, Plekha6,
Zfp456, Col11a2, Leng1, Eid2, Lactb, Macrod1, Mllt11, Rev1, Ttc28, Ptpn22, Adat1, Aprt, Msn, Tnfrsf10b, Bpnt2, Rad51ap1, Itga4, Zfyve19, Trim24, Cltc, Cdc42se2, Ubxn7, Tmed9, Cript, Chrnb1,
Entrep3, 4933415A04Rik, Pfn2, Abcc4, Rpusd1, Add1, Kcnk2, Ipo7, Mapk7, Sdf2l1, Zc3hav1, Med27, Ginm1, Fzd10, Lyzl4, Klc1, Vopp1, Trbv12-2, Cdc37l1, Plk2, Bcar1, Zfp639, Ust, Fcer1g, Igf2r,
Fam131b, Mical2, Mpp3, Rbbp9, Tmem68, Pdcd1lg2, Tceal8, Fasl, Tnc, Tcea2, Dlgap1, Tamm41, Col16a1, Ndufa8, Ifi203, Relb, Mrpl42, Nup210, Furin, Gng5, Pcdhb16, Tcf20, Cpt2, Atn1, Szrd1,
Wdr83, Irf9, Rtca, Scart2, Gbp8, Otud4, Sall3, P2ry2, Snap47, Ccdc157, Net1, Atf6, Myl2, Gusb, Ctsz, Wbp4, Irs2, Mafg, Anks1b, Fam76a, Garin1b, Trim34b, Zfp608, Apoc1, Txn1,
Slc36a4, Twist1, Gpr3, Rnf139, Tubb2a, Rhou, Mtnd6, Gamt, Ntrk3, Eif2s2, Cisd3, Cadm2, Hmgb1, Trgj4, Tox2, Itgb8, Pxdc1, Arhgap12, Ddx3x, Scamp5, Rgs20, Slc9a9, Ccno, AA474408, Trgv3,
Cenpp, Prdm4, Ostc, Ddx41, Ap1s1, Per3, Dock3, Clic1, Tubb4b, Hibch, Oas3, Phf8, Tma7, Gnb2, Atpsckmt, Myl6, S1pr1, H2ac18, Fdxr, Naxd, Foxo6, Rrp12, Armc8, Zwint, Focad,
Pcif1, Bud31, Dcun1d3, Pts, Hspb8, Mpp1, Tnk1, Nostrin, Ebf4, Nek11, Gm28557, Bcl3, Ubtd2, Micos10, Prdm9, Traj37, Ulk2, Gm43738, Fbxo28, Tfe3, Pds5a, Swt1, Stam2, Brca2, Astl,
Abcd4, Trim41, Ldlrap1, Nrn1l, Stx6, Gemin5, Prkag2, Rab14, Pcnx1, Col1a1, Lrrc47, Epop, Rnh1, Zswim6, Sh3bp4, Gpr137c, Zfp472, Dnajc5b, Mtln, Elmod2, F8a, Rb1, Herc4, Rab39a, Dock4,
Sf3a3, Phykpl, Csmd2, Tra2b, Ddt, Tcn2, Ddx25, Zfp672, Sco1, Soat2, Gnb1, Rfwd3, Ube2o, Gpr155, Cwf19l2, Qsox1, Glrp1, Syce2, Rbmxl1, Spaca6, Ccdc50, Cdk5rap1, Gstm7, Fiz1, Gimap8,
Josd1, Lrig3, Slc6a4, Tia1, Prdx1, Tgfb3, AW554918, Magi3, Vapb, Rbm39, Map3k3, Cdt1, Ahsa1, Adamtsl4, Eml2, Med10, Cox8a, Ddx10, C730034F03Rik, Sap30, Gapt, Aatf, Znfx1, Elp4, Katnal1,
Sh3yl1, Pdzd2, Slco2a1, Deptor, Sp110, Sipa1l3, Fam81a, P2rx5, Tlr11, Ppp2r5b, Pex16, Fbxl5, Gm527, Tubg1, Ulk1, Mtrr, Gtf2e2, Tmem177, Rpp30, Hipk1, Cux2, Pitpnm2, Whamm, Mast2, Trim17,
Tcp11l2, Kdsr, Elmod3, Septin8, Scg3, Rpl37, Dsg2, Wnt7a, Tmem232, Ctu1, Ccng1, Rasgrf2, Nup214, H2-T25, Wdr19, Otud6b, Mroh5, Sclt1, Slc2a6, Stk38l, Grhl3, Wdfy3, Slc38a7, Lemd2, Psmg4,
Jam3, Zdhhc20, Uqcc4, Dnmbp, Rnf141, Dock1, Psmb9, Prelid3a, Ap4s1, Dmxl1, Cox19, Ift74, Grm1, Rftn1, Mia3, Tardbp, Xtbd1, Lck, Hmga2, Elovl5, Prr29, Aurka, Runx1t1, Dnajc27, Fnbp4,
Atp5f1a, Armc5, Setx, Phf6, Ang, Atp13a3, Tmem14a, Mtus1, Ckap2l, Cpeb4, Iffo2, Gab1, Snrpa, Ambp, Fut4, Slc1a6, Cd302, Ctss, Or52b3, Inafm1, Il1rn, Rhot1, Zfp113, Tnrc6b, Tmem240,
Terf2, Rnmt, Ccdc89, Nup133, Hhip, Rpl19, Lpin3, A730071L15Rik, Zfp940, Tnfaip1, Cyp2s1, Adora3, Rcor3, Apold1, H2-Ob, Slc66a1, Wdcp, Cstad, Osbpl10, Dhx32, Nras, Slc4a7, Gpt2, Clk2, Usp32,
Mtarc2, Elovl6, Dap3, Ccdc93, Gpr137b, 4933424G06Rik, Cdyl, Rsl1d1, Pecr, Nosip, Csrp2, Ccdc102a, Uck2, Psen2, Hmgcs1, Papolb, Shank3, Cstf2, Cnn3, Prodh, Kcnq4, Lyzl6, Rab7, Nuak1, Cntnap5a,
Celf6, Tk2, Ehmt1, Mtf2, Thap7, Zfp507, Poldip2, Gga2, Mrps18a, Suv39h2, Pex12, Fam168a, Nabp1, Cimip2b, Dmtf1, Prkra, Pcsk6, Clp1, Slc22a15, Trgv7, Pax5, B3galnt1, Srd5a1, Rsph3b, Dnph1,
Pgrmc1, Trav7d-4, Lrr1, Fam171b, Psmc5, Ankmy2, Siae, Arhgap11a, Eif5, Ggnbp1, Trim12a, Rhoq, Rab3c, Mark2, Mrpl19, Uxs1, Actn2, Sdf2, Akap8, Tet2, Arhgef4, Upf3a, Rfc4, Fam174c, Gdf11,
Rrp8, Lipn, Poln, Spdye4b, Sec63, Tatdn1, Plod3, Pik3cg, Utp15, Pnn, Llph, Gpr63, Senp6, Fbxo47, Zfp280d, Urm1, Adra2b, Ly6h, Fam43a, Syt11, Ceacam19, Ccdc83, Cyb561a3, Psma3, Sirpb1b,
A830005F24Rik, Tbc1d14, Gtf3a, Ptpru, Nup54, Nol3, Dnlz, Il5, Gm11146, Sec31a, Zfp120, Ankrd33b, Kif13a, Stra6l, Rbak, Uimc1, Abca8b, Safb2, Tent2, Mbnl2, Klhl25, Fndc4, Spring1, Dlgap5, Igbp1,
Lmo4, Rmdn1, Baz2a, Tnfsf14, Cage1, Senp7, Skp2, Garin1a, Arhgap42, Unc13d, Med15, Rnf6, Or1e31, Smg9, Zrsr2, Gsr, Cdc50b, Psmb5, Ost4, Hnrnpa2b1, Drc7, Mbnl3, Ypel3, Epb41l3, Nr0b2,
Psd4, Rac1, Prkag1, Ccnd2, Carmil1, Taf12, Rnf214, Ndufaf3, H2az2, Gcsh, Ehhadh, Bid, Ran, Serpine2, Apaf1, Ate1, Nt5e, Rangap1, Rab4b, Fn1, Slc7a11, Rgs10, 2310061I04Rik, Gm3667, Gm5447,
Fbxo8, Wsb1, Tdrd7, Morn4, Mrpl55, Clta, Spag7, Mrpl38, Cenpu, Fstl4, Armc10, Ruvbl1, Mfge8, Asxl3, Ppp3ca, Zscan21, Riok3, Ccdc88b, Pam, Pafah2, Odf2l, Atp5f1e, Msmo1, Trav12-1, Smndc1,
Crocc, Gm14325, Pop7, Celf2, Acsl3, Ddo, Lctl, Srgap1, Tlr7, Fam110a, Podn, Fsip1, Vav1, Tbcel, Neil1, Spsb2, Etfbkmt, Icos, Eml1, Col15a1, Slc38a10, Foxn2, Bms1, Lpcat1, Ash1l,
Kcna2, Smarcd3, Lbx1, 2810408A11Rik, Vegfb, Ppp1r9b, Slc30a9, Eif2b5, Ttll12, Isl2, U2af1l4, Cul7, Gtpbp6, Nadsyn1, Ints10, Ripk3, Nono, Ndufb8, Anks3, Tmod1, H2-Eb2, Med13l, Ssna1, Pdcd5, Patz1,
Meiosin, Ddr1, Bop1, Tomm70a, Dpm1, Tspan4, Ubxn6, Eomes, Gstm4, Endou, Wapl, Bbip1, Golga5, Pcca, Mtg2, Mff, Fbxo7, Scamp4, Lmna, Dffb, Slc61a1, Slc48a1, Tceanc2, Cebpe, Mto1,
Gemin6, Cd84, Cd93, Gm26920, Nemp2, Irf1, Rnf138, Celf1, Spmip7, C2cd2, Anxa11, Txnl1, Slc5a3, Psmc3ip, Serp2, Slc25a18, Washc2, Trap1, Ankrd17, Purg, Mettl26, Suds3, Mgst3, Zmynd11, Nid2,
Nfix, Fgd1, Gfm1, Siva1, Uba5, Zfp143, Pigh, Etv2, Dctd, Wipf2, Fstl1, Jtb, Creld2, Dhx9, Tlr6, Malt1, Slc35e1, Napg, Mrpl12, Ephb2, Crlf1, Wdr77, Megf8, Ccm2, Slc25a45,
C2, Syngr3, Maml1, Upf1, Imp4, Fam72a, Tnfrsf8, Gatb, Gpha2, Zpbp, Yaf2, Pias3, Cdan1, Cspp1, Rnf34, Txndc12, Btbd1, Rbm14, Tab3, Necab2, Slc35a4, Efl1, Dglucy, Washc4, Fbxl7,
Ankle2, Ppih, Tbc1d13, Cxcl12, Ly6g6c, Thbs1, Casd1, Pik3cb, Pemt, Fgf8, Sik1, Rtn4rl1, Dars2, Cx3cr1, Tnfrsf17, Caps2, Lonrf3, Fgd2, Nt5c3b, Scarf2, Arhgap17, Ccnk, Rasgrp1, Cfap300, Eif4ebp2,
Nprl2, Pdcd10, Cpe, Nemf, Tnni2, Slitrk5, Aqr, Spred3, Dek, Utp4, Slc31a2, Aldh8a1, Nsun4, Esd, Dhrs7, Herc2, Edaradd, Gyg1, Chmp3, Epn1, Ighv10-3, Grk3, Lilrb4b, Mapk8, Rpl37a,
Stx19, 1500011B03Rik, Cdc25a, Carinh, Pan3, Tbc1d20, Pkp2, Nudt13, C3ar1, Mospd3, Rab5b, Ccdc61, Phf14, Smim10l1, Polr1f, Dcbld2, Grm8, Csnk1d, Top2b, Ttc9b, Timm8b, Nova1, Crbn, Lingo1, Rcc2,
Clk3, Cplane1, Cop1, Plscr3, Snx8, Rapgef6, Sla2, Bub3, Nkx1-2, Mrps10, Lrrc74b, Cpne4, Gckr, Sell, Snx14, Ap5s1, Hcar2, Cd7, Fam20c, Chrna9, Tomm22, Papss1, Pelo, Rnf149, Zbtb34,
Msantd2, Camkmt, Unk, Etfdh, Kifc3, Mier3, Park7, Srsf2, Rnd1, Brf2, Trav23, Ush2a, Faf1, H2ac21, Flii, Suox, Fkbp3, Coq5, Ctns, Flywch1, Tmem171, Cep57l1, Rasef, Wdtc1, Oat,
Erich6, Duoxa2, Mypop, Coa8, Rfc1, Skic3, Wdr7, Nek8, Klhl38, Atg2a, Ptbp3, Phlda1, Ngrn, Pou6f1, Hdhd5, Vps4a, Pggt1b, Oxct1, Tmco4, Gale, Kcnj2, Ighv1-13, Rasal1, Clec2l, Ndfip2,
Mrpl52, Pidd1, Apoh, Uqcrh, Fermt2, Wtap, Rasgrp2, Smim8, P2rx1, Magoh, Nufip1, Gdpd3, Rbbp7, Gcnt2, Scly, Apoo, Osbpl5, Rab36, Kifc1, Il1rap, Stag1, Sirt3, Ppp4r1, Myo1d, Parp11,
Eif3d, Ehmt2, Gltd3, Gm6899, Tle4, Tmem63a, Cysrt1, Zfp36l1, AB124611, Zfp292, Ube2k, Dtwd1, Glrb, Cetn3, Tmem25, Cfh, Mrps7, Acer2, Hoga1, Man2c1, Thap12, Def8, Doc2a, Mctp1, Ripor2,
Utp14a, Cltb, Trpv4, Epsti1, Nsd2, Axl, Nek6, 1700001K19Rik, Mrgpre, Duox2, Nfat5, Slc15a4, Mat2b, Dnajb9, Gm28305, H2bc12, Uchl4, Srsf9, Dlk2, Klhdc4, Amer1, Gm14418, Tox3, Mfsd12, Smad4,
Prex1, Mbip, Nolc1, Abcb4, Oprm1, Ubtd1, Cldn12, Heg1, Zfp119b, Zfp57, H2bc21, Dbil5, Ctnnd2, Chaf1a, Sec16b, Cldn10, Camk2b, Mmp28, Pih1d2, Cln5, Exoc2, Camkv, Acer3, Cd59a, Ngf,
Sort1, Slc25a51, Il15, Arl6ip5, Pigf, Slc5a5, Tm4sf19, Drc10, Spmap2, Dok6, Hmx3, Nubpl, Fus, Metap1, Hcls1, Cox7a2l, Tspan32, Trim16, Kctd7, Asic3, Cntnap2, Batf2, Sntb2, Ankrd13d, Rad23a,
Clgn, Lpar6, Tgfb1, Wdr54, Snx10, Nop2, Sfxn3, Limk2, Oaf, Mdh1b, Chfr, Srsf10, Traj33, Lgmn, Asgr2, Prepl, Pdlim2, Csf2ra, Cnst, Lman1, Gm11214, Cdca5, Spmip2, Ncaph, Med30,
Abcc10, Zfp703, Acsl6, Sirpb1c, Abcb1a, Mtnd3, St3gal3, Synrg, Tfb1m, Prelp, 9330159F19Rik, Atp13a2, Helb, Foxk1, Tgfb2, Wdr35, Sanbr, Ctnnd1, Susd1, Dis3l2, Rprd2, Gm9958, Wdr90, Rfx5, Dynlt1,
Cd3d, Pi4k2b, Cmpk2, Qser1, Psma2, Zcchc8, Plekha4, Shc1, Trak1, Dnaja3, Aox3, Hlcs, Zfp652, Gm3086, Cstdc2, Cd74, Slc41a2, Spice1, Dlat, Reep4, Bri3, Trav3-3, Ereg, Hypk, Ccdc192,
Ppp2cb, Ece1, Wdr48, Lrrc59, Depdc1b, Bcl2l14, Ccl9, Arb2a, Atf5, Irx2, Pms1, Smap2, Stk40, Ccdc141, Mettl18, Abl2, Eif3c, Gk5, Lhx3, Mtcl2, Rapgef2, Card19, Psmd9, Nopchap1, Zcchc4,
Dbf4, Akr1c12, Oxr1, Dixdc1, Med29, Cdadc1, Psd3, Tmem214, Mkrn2, Etfb, Lysmd3, Pacrg, Ubfd1, Pcdh18, Edc4, Slc35b2, Rtn3, Sec11c, Cryz, Apex2, Trbv15, Itk, Nagpa, Aco1, Anapc2,
Polr1c, Actb, Tm4sf1, Fkbp8, Aatk, Zfp868, Laptm4a, Apobec3, Ptpn11, Ddx54, Sprtn, Mcrs1, Clasp2, Fbxw7, Ints4, Drc8, Fahd1, Snw1, Lsg1, Dennd3, Map3k9, Elof1, Hdac6, Cobll1, Tnfaip8l1,
Ints2, Sh3bp5, Praf2, Gm27029, Fbxo21, Zfp69, Gata3, Zmynd8, Oxsr1, Agbl3, Cideb, Ppp2r5a, St8sia1, Cbx1, Glrx3, Anxa1, Tecr, Inppl1, Sfrp2, Rnf169, Dhrs11, Clpx, Tmem248, Gabrb3, Parg,
D8Ertd738e, Lmnb2, Smim29, Rock2, Hdhd2, Nos2, Notum, Chga, Tmem208, Pom121l2, Spef2, Zscan22, Pde3b, Surf2, Fam234a, Ecrg4, Axdnd1, Csnk1g1, Unc80, Ndc80, Mims2, Rab1a, Brms1l, Rnf13, Cfap97d1,
Mtg1, Pakap, Tsg101, Tcim, Egln2, Tfeb, Cyp7b1, Srgn, P2rx7, Map3k10, Rbm5, Atp7b, Ccdc6, Smim12, Zfp273, Uqcrb, Fez2, Mrps35, Or2y11, Luzp1, Gtf2a1l, Cabyr, Cercam, Fap, Ino80c,
Prkcq, Raph1, Tmppe, Mrc2, Cops5, Pinx1, Ctla4, Mas1, Scamp2, Tanc1, Marcks, Gsk3b, Serhl, Ugdh, Smurf2, Dnah17, Trav13-5, Srprb, Taf10, Mthfsl, Slc38a8, Aurkb, Eef1akmt2, Fbxo17, Flrt3,
Barhl1, Ybx2, Zfp148, Prc1, Depdc1a, Cggbp1, Gpr183, Sult6b1, Spata17, Zfp976, Yap1, Selenow, Ldhd, Arhgap24, 4933427D14Rik, Haus5, Or10p22, Spc24, Cfp, Trpc7, Pik3r6, Ceacam1, Czib, Zfp740, Gcc1,
Egr1, Otud7b, Galm, Sar1a, Inpp5d, Slc2a3, Camsap2, Tmem263, Atp5mf, Map2k7, Stmn1, Nxpe5, Mrpl57, Tmem184c, Plekhd1, Kcnj10, Pllp, Bmal1, Agps, Slc10a3, Ccdc181, Dynlt2b, Mknk1, Cwc27, Spink10,
Olr1, Nebl, Qrich1, Kazn, Lamb3, Ubl3, Lin7b, Mrpl43, Ubap1, Fdx2, Rnf40, Cyfip2, Slc24a3, Trp53bp2, Hoxc10, Kcnk9, Mroh1, Gm5475, Chd6, Gramd1c, Cln8, Mycn, Gstm5, Kmt5a, Hspa4,
Fam53c, Chrna7, Ttc3, Clec4a2, Zbtb45, Nrep, Enoph1, Sh3gl2, Atl2, Lemd3, Mpv17, Dbp, Tyw3, Map2k3, Nudt3, Il12rb2, Vcam1, Ccnh, Zfp653, Dbr1, Fmc1, Msrb2, Mcm3, Jade3, Drg1,
Vps4b, Ccdc18, Mgat1, Slc25a42, Gm5464, Phyhipl, Cntrob, Lpp, Zfp334, Abi1, Fubp1, Cacnb1, Il33, Bhlha15, Cfap410, Ptprc, Usp21, Sez6, Slc6a21, Ghsr, Scube1, Rab26, Aspa, Mterf1a, Cdk12,
Pim3, Zfp142, Chrdl2, Ppip5k2, Ppm1b, Tirap, Ift122, Mnd1, Trim25, Micu2, Pdcd11, Usp15, Fam151b, Pdrg1, Mef2c, Tent5d, Ube2e3, Pitpnb, Polg, 2410002F23Rik, Sbf1, Qng1, Sfr1, Hes1, Zfp275,
Zfp791, Rilpl1, Mrps27, Prrg2, Gngt2, Rnaseh2a, Dph2, Rassf1, Epb41, H2-M3, Raf1, Trim68, Gfpt1, Arhgap1, Dnajc3, Slc25a22, Gm20517, Snx7, Arel1, Cpap, Mrps2, Msh3, Gnl3l, Ctsc, Stoml2,
Nf2, Fads1, Ctsk, Armcx5, Ankdd1b, Vps16, Mgst1, Vta1, Gfra4, Tgfbr2, Cnrip1, Rogdi, Chchd1, 4930524J08Rik, E030030I06Rik, Trmt6, Tkfc, Diaph1, Gnb4, Plpp6, Jag1, Gan, Eif1ad, Dok3, Emd,
Mrpl49, Ppwd1, Agpat4, Slc17a9, Casp1, Slco4a1, Pole3, Yae1d1, Gabrr2, 1810049J17Rik, Mast4, Sharpin, Ppp6r1, Filip1, Rnf41, Kat6b, Gja4, Draxin, Rabac1, Actn1, Scap, Nom1, Ctsb, Zfp771, Polr3h,
Pcmt1, Arl2bp, Gm9837, Haus3, Cntnap5b, Kat14, Atpaf1, Emilin2, Rhobtb2, Egr3, Bin2, Nol8, Polr3c, Pcyt2, Slc1a2, Cd24a, Prkn, Snrpb, Ammecr1l, Isl1, Phospho1, Zfp365, Vangl2, Tbc1d2, Orai3,
Castor1, Dapk2, Fabp5, Eps8l2, Clpb, Six4, Cfap61, Rbis, Kcna7, Naip6, Kcne4, L1cam, Cdip1, Myd88, Mindy1, Ewsr1, Nudt16l1, Patl1, Phip, Islr, Cntnap5c, Lpxn, Cdin1, Kmt2a, Set,
Dmxl2, Acads, Fam8a1, Stx4a, Tesk2, Spry1, Nhs, Tnks2, Adra1d, Cntfr, Ndrg3, Cldn1, Rpl10, Tcf12, Chst2, Ptprs, Tmem204, Ctnna3, Abca8a, C1qtnf5, Lonp2, Rps16, Arhgef5, Zyg11a, Otulin,
Traj32, Znrf2, Mapk6, Sms, Tenm4, Pdyn, Nfkbia, Nup35, Hnmt, Prps1, Bspry, Eme1, Hcst, Wdr6, Vac14, Tmem150b, Tmem256, Dnah11, Eef1g, Akr7a5, Rap1gds1, Rnf8, Zfp871, Rhbdd1, Rab11fip4,
Bscl2, Hmg20a, Rhoj, Cbx5, Odr4, Mylpf, Nsmce2, B3galt4, P2ry13, Trappc8, Rasd2, Ighv8-6, Pex11a, Ppp1r13b, Ess2, Usf2, Rlf, Dock10, Tmem51, Pyroxd1, Cd28, Tfr2, Ints12, Coq9, Lcmt1,
Pcdhga6, Dnah7c, Peds1, Syde1, Rph3al, Dsp, Gadd45a, Ttc39c, Grin3a, Pals1, Lrrc28, Pcbp1, Arl3, Slc25a17, Arfgef2, Klf9, Tead3, Pnisr, Senp3, Rnaseh1, Antkmt, Cdc27, Aebp2, Zfp458, Wdr45b,
Gmpr2, Yjefn3, Cmas, Igf1, Plcd3, Ppp1r18, Sec23b, Trav6-1, Hvcn1, C1rb, Zfp760, Gipc2, Zfp346, Peli1, Nip7, Rundc1, Zbtb3, Ndufab1, Cotl1, Pde11a, Gstp1, Abcb8, Pwp1, Senp8, Prr18,
Gbp5, Pde4dip, Chic2, Zfyve9, Myorg, Sec11a, Grk4, Ift52, Hadha, Tuba1a, Tcp11l1, Zkscan1, Taf1c, Klk1b22, Cntn1, Itfg1, Hsdl2, Fbxo41, Pdss2, Tspoap1, Rpl26, Eif2b3, Sdhd, Paip1, Extl1,
Kcne3, Junb, Gbp2, Prkg2, Cap1, Uhrf1, Osgin1, Mgat4a, Wdr26, Slc25a3, Jag2, Tnk2, Themis2, Hmgcl, Vsig10, Ttyh3, Bcl7a, Acacb, Dffa, Ccdc71l, Fam174a, Setmar, Pja1, Swap70, Eprs1,
Gm10428, Zfp953, Trbv12-1, Cyb5a, Rbm48, Cdc14a, Nelfb, Recql, Sbk3, BC024978, Atxn7l3b, Fzd4, Gm28041, Hps6, Rubcn, Atg12, Gm28036, S100a1, Cnbd2, Zfp422, Acadl, Wdr38, Zfp691, Hk3, Pacs1,
Ccnd3, Adam11, Fam241b, Zscan26, Pgp, Tspan6, Vwf, C1ql4, Taf9, Prdm6, Bcl2l2, Chadl, Mrpl30, Zfp786, Rad21, Ifit1bl2, Kdm5c, Cacna1a, Rpap2, Tax1bp3, Pramel12, Pigx, Phyh, Etv6, Ccdc124,
Gm42674, Rfx1, Mrgprf, Rpl22l1, Endod1, Dip2a, Cebpa, Slk, Polr2j, Sdad1, N4bp3, Dpysl2, Tet3, Foxo1, Tti2, Tpst1, Mgat5b, Fgf9, Smim33, H3c1, D630045J12Rik, Smpdl3a, Nucleolin, Timm22, Dusp10,
Lcorl, Ecsit, Tmem138, Pik3ap1, Plppr2, Dnah2, Gm5148, Ctnna2, Sec14l2, Tmbim1, Tmem26, Zbtb41, Trem3, Usp18, Layn, Vgll3, Tmc3, Cenpf, Pde10a, Flvcr1, Xylt1, Snai1, Mdh2, Utp6, Zfp512,
Ercc4, Ptk7, Sdf4, Kank3, Prr14l, Bmp7, Capn7, Ankrd13b, Gins4, Palm, Tmem39b, Cavin1, Gm20518, Sntg1, Zfp516, Wfdc3, Cbarp, Pola1, Slx4, Atg2b, Sgk1, Ufsp2, Hip1, Ap3m2, Spsb4,
Trpt1, Cadm1, Arv1, Gcdh, Marco, Btla, Cox6b1, Mrps30, Cd274, Smad1, Fxn, Hacd4, Angptl4, Ms4a4c, Ntmt1, Ice2, B3galt2, Sesn3, Nifk, Cripto, Bcap31, Cdkn2d, Atg4a, Hacd3, Il1r1,
Sf3a1, Mxd3, Tmem42, Zfand2b, Cgref1, Pdcd2, Dennd6a, Dll1, Bub1b, Pdzd4, Ms4a6d, Atxn3, Rab3gap1, Map4k5, Zbtb10, Sirt6, Ythdf3, Tarbp2, Znrf3, Gm9776, Drg2, Gpatch2, Rmnd5a, Sart1, Tex264,
Trim67, Primpol, Snn, Ap5m1, Arl5a, Tmem143, Dlx1, B3galt6, Alyref2, Ogg1, Arid3c, Slc39a3, Txndc11, Plekhh3, Crebrf, Rrn3, Vps26a, H2bc4, Ripk1, Anapc1, Ireb2, Sp5, Ccdc59, Apmap, Tspear

Transcription factor: Hdac2 (histone deacetylase 2)
